GO term: protein localization to astral microtubule
Species: Homo sapiens
Database: Gene Ontology annotations
Description: A process in which a protein is transported to, or maintained in, a location within an astral microtubule.
Identifier: GO:1902888
Synonyms: protein localisation in astral microtubule; protein localisation to astral microtubule; protein localization in astral microtubule
Parent terms: is a protein localization to spindle microtubule; is a protein localization to cytoplasmic microtubule
Aspect: biological process
Evidence codes: IDA direct assay

Genes annotated directly (1):
- MAPRE1 (microtubule associated protein RP/EB family member 1): involved in, IDA PMID:34608293
